LINGO1 (Homo sapiens): relations recorded in MSigDB transcription factor motif sets

LINGO1 has its expression controlled by LEF1; NR3C1; SP1.